Organism: Homo sapiens
Source: ChEA3 tissue library, osteoblast
Content: genes co-expressed with the factor in samples of this tissue

Co-expressed genes (300):
MSL1, DUSP8P5, CRAMP1, MBD1, KMT2B, ZNF512B, INPPL1, FHIP2B, HDAC7, AKAP17A, SIN3B, USP20, PIP5K1C, TNRC6A, BAZ2A, SETD1B, ERBB2, DVL3, STK36, DMPK, DMWD, NISCH, BICRA, CNOT12, ZNF319,
ATN1, ARHGEF17, NUMBL, ZNF865, SPPL2B, KIFC2, ZNF362, TMEM175, CLDN15, MAU2, AC234582.1, RP11-793H13.10, TAF1C, SRRM2, CCDC120, PPIL2, ZNF862, SEMA4G, KMT2D, STX16, ASB16, GLI4, NEURL4, NADK, TBKBP1,
MINK1, OSBPL7, PRRC2B, TRAF1, LPAR2, SLC12A9, SPEG, FAM193B, BRD4, ZDHHC8, CLK2, FAM229A, PHF12, RP4-583P15.15, RANBP10, ZNF767P, MLXIP, ACAP3, C19orf44, ZNF783, MUM1, PGAP3, SH2B1, SUGP2, TNRC18,
TM9SF4, ACIN1, ATP13A1, GGA3, ARSA, RNF44, LZTR1, MMP25, MBD6, CCNL2, SLC35E2B, TUBGCP6, MARVELD1, PBX2, TNK2, NXF1, C15orf62, AGAP3, ZNF276, TEN1-CDK3, YTHDF1, SYNGAP1, FBRSL1, SMARCD3, TMEM184B,
SHC1, LMNTD2, TBC1D10C, TRO, SYVN1, CEL, RBM5, LENG8, FAM222B, WDR6, TMEM8B, PHKA2, PRR12, NPR2, DDR1, TMEM259, FBRS, ZNF692, PLXNB2, PLA2G4B, SEMA6C, SLC12A4, KHNYN, SDC3, TBC1D20,
YJEFN3, ZNF251, MEGF8, PLXNB1, CREBBP, D2HGDH, PHLDB1, ADCY6, TBC1D3L, CBARP, MTSS2, DGKQ, SNRNP70, AGRN, PAQR6, CAMTA2, ZGLP1, NPDC1, VPS39, TTC17, NLGN2, GBA2, ADAMTS13, WDR91, GIGYF1,
LRP10, MYPOP, VPS9D1, TAOK2, GNB3, LZTS2, ARGLU1, COL16A1, LEMD2, PKD1, GGT7, TRIM46, SLC2A10, ANGEL1, TECPR2, BCL9L, TRAPPC14, CBLN3, LRCH4, NCKAP5L, SH3BP2, RAB11FIP3, LTB4R2, EIF4G3, TEPSIN,
TMEM129, N4BP1, APBB3, LIME1, MGRN1, PRICKLE4, SGSH, TNS2, MROH6, HDAC10, INTS3, ADHFE1, STAG3L1, RP11-1277A3.2, IDUA, PLIN4, LRRC75B, SLC39A13, ENGASE, KDM2A, RPL32P3, AGER, PLCG1, PI4KB, ATXN2L,
HP1BP3, MST1P2, SUN1, MTA1, EVI5L, NSUN5P1, MOGS, CREBZF, PRPF40B, AC112229.1, DGCR2, LTB4R, CROCC, IZUMO4, RP5-1187M17.10, GPSM1, TNFRSF1A, LRFN3, ADGRA2, SEC31B, AGAP5, POGZ, ZFTRAF1, NAXD, RERE,
KLHL17, PILRA, ZFAND3, MST1, CELSR3, DCAF5, USP21, RP11-162P23.2, ARMH1, ZFP36L1, ZNF764, ZNF182, CUEDC1, LHX4, PHF2, LDB1, TECPR1, MAPK8IP3, SEC16A, JMJD7-PLA2G4B, OS9, ABCC10, SUSD6, TMEM63A, RP5-966M1.6,
ASIC3, CNTNAP1, AC138969.4, SIX5, ZBTB22, SLC75A1, PIGG, CDK5RAP3, MAML1, TMEM94, GFOD3P, ZNF696, CRTC1, ZNF775, PKD1P6, POFUT2, LRRC56, ANAPC2, PGGHG, WIZ, ANO9, ZFP41, RP11-5A19.5, SORBS3, PPAN-P2RY11,
TLE4, CACFD1, AC093838.4, TAFAZZIN, ZNF384, CES4A, LRRC4B, MTERF2, CTIF, STAG3, ABCC5, TAF4, ASAP1, FHIP1B, UBE2H, ULK1, SAP25, SAMD14, BCORL1, TMEM25, MAN2C1, PCSK4, LCAT, LTBP3, ZNRF2P1

Transcription factor: AHDC1 (AT-hook DNA binding motif containing 1)
